Organism: Drosophila melanogaster
Source: Gene Ontology annotations
Aspect: molecular function
Evidence codes: IBA biological aspect of ancestor; IC inferred by curator; IDA direct assay; IEA electronic annotation; IGI genetic interaction; IMP mutant phenotype; IPI physical interaction; ISS sequence or structural similarity; TAS traceable author statement

Genes annotated directly (52):
- eIF3c: contributes to, IBA | enables, IEA; ISS PMID:10908586
- eIF3f2: contributes to, IBA | enables, IEA; ISS PMID:10908586
- eIF2D: enables, IEA; ISS; IBA
- DENR (Density regulated protein): enables, IEA
- eIF3e: contributes to, IBA | enables, IEA; ISS PMID:10375641
- eIF2Bgamma: enables, IBA; ISS PMID:10908586; ISS PMID:11060303
- eIF5B: enables, ISS; IBA; ISS PMID:10908586
- eIF2gamma: enables, ISS; IBA
- eIF4B: enables, IPI with eIF4E1 PMID:7893711
- eIF1A: enables, IEA; IBA; ISS PMID:10908586; ISS PMID:9778506
- mxt (mextli): enables, IMP PMID:23716590; IBA
- MCTS1 (Malignant T cell amplified sequence 1): enables, IBA
- eIF3m: contributes to, IBA | enables, IEA
- eIF3l: contributes to, ISS; IBA | enables, IEA
- mRpL49 (mitochondrial ribosomal protein L49): enables, IEA
- eIF4A: enables, IDA PMID:25280104
- eIF3j: enables, IDA PMID:17392269; IEA; ISS PMID:10908586
- CG31957 (uncharacterized protein): enables, IEA
- eIF3d1: enables, IDA PMID:18797514; IMP PMID:29635389; IEA; ISS PMID:10908586
- eIF4E6: enables, IEA; IBA; ISS PMID:10908586
- eIF3k: contributes to, ISS; IBA | enables, IEA
- eIF4H1: enables, ISS PMID:10908586
- eIF4H2: enables, ISS PMID:10908586
- eIF3b: contributes to, IBA | enables, IEA; ISS; ISS PMID:10908586
- eIF2Bdelta: enables, IBA; ISS PMID:11060303
- eIF1: enables, IEA; ISS; IBA
- mIF3: enables, IEA; ISS; IBA
- eIF4G2: enables, IBA
- eIF4E4: enables, IGI with SGD:S000005499 PMID:15804566; IEA; IBA; ISS PMID:10908586
- eIF3a: contributes to, IBA | enables, ISS; IEA; ISS PMID:10908586
- eIF6: enables, IEA; ISS PMID:10908586
- eIF2beta: enables, IEA; ISS; IBA; ISS PMID:10908586
- eIF4E3: contributes to, IC PMID:15804566 | enables, IEA; IBA; ISS PMID:10908586
- eIF3i: enables, IEA; IBA; ISS PMID:10908586
- eIF4G1: enables, ISS; IBA; ISS PMID:10908586
- eIF2Bepsilon: enables, IBA; IEA; ISS PMID:10908586; ISS PMID:11060303
- eIF3g2: enables, IEA; IBA; ISS PMID:10908586
- eIF3f1: contributes to, ISS; IBA | enables, IEA
- eIF4EHP: enables, IEA; IBA
- eIF3g1: enables, IEA; IBA; ISS PMID:10908586
- eIF4E5: enables, IGI with SGD:S000005499 PMID:15804566; IEA; IBA; ISS PMID:10908586
- mIF2: enables, ISS; IBA
- eIF2alpha: enables, IGI with SGD:S000001734 PMID:11060303; IEA; IBA; ISS PMID:11060303; 1 more
- eIF2Bbeta: enables, IBA; IEA; ISS PMID:11060303
- eIF3d2: contributes to, IBA | enables, IEA; ISS
- eIF2A: enables, TAS PMID:34278643; IEA; ISS; IBA
- NAT1 (NAT1): enables, ISS; IBA
- eIF5: enables, IEA; IBA; ISS PMID:10908586
- eIF3h: contributes to, IBA | enables, IEA; ISS PMID:10908586
- eIF4E1: enables, IGI with SGD:S000005499 PMID:15804566; IDA PMID:8663200; IEA; IBA; 1 more
- eIF2Balpha: contributes to, IBA | enables, ISS PMID:11060303
- eIF4E7: enables, IGI with SGD:S000005499 PMID:15804566; IEA; IBA; ISS PMID:10908586

GO term: translation initiation factor activity
Functions in the initiation of ribosome-mediated translation of mRNA into a polypeptide.
Identifier: GO:0003743
Parent terms: is a translation factor activity
Child terms with annotated genes: cap-dependent translation initiation factor activity (1)
